EPC2 (Homo sapiens): relations recorded in MSigDB transcription factor motif sets

EPC2 has its expression controlled by CBFA2T2; CBFA2T3; CEBPA; ESRRA; ETS2; HNF1A; MEF2A; PDX1; POU6F1; YY1.